Organism: Homo sapiens
Source: Harmonizome dataset HMDB Metabolites of Enzymes
Set type: metabolite
Association: protein-metabolite associations by manual literature curation
Measurement: association by literature curation

Genes (34):
- MTTP (microsomal triglyceride transfer protein)
- MGLL (monoglyceride lipase)
- APOA4 (apolipoprotein A4)
- SLC27A1 (solute carrier family 27 member 1)
- CD36 (CD36 molecule (CD36 blood group))
- LIPE (lipase E, hormone sensitive type)
- PNLIP (pancreatic lipase)
- LIPG (lipase G, endothelial type)
- LIPC (lipase C, hepatic type)
- APOC3 (apolipoprotein C3)
- CETP (cholesteryl ester transfer protein)
- MOGAT2 (monoacylglycerol O-acyltransferase 2)
- PNPLA4 (patatin like domain 4, phospholipase and triacylglycerol lipase)
- P4HB (prolyl 4-hydroxylase subunit beta)
- LPL (lipoprotein lipase)
- PNPLA3 (patatin like domain 3, 1-acylglycerol-3-phosphate O-acyltransferase)
- CPT1A (carnitine palmitoyltransferase 1A)
- CPT1B (carnitine palmitoyltransferase 1B)
- APOA1 (apolipoprotein A1)
- APOB (apolipoprotein B)
- PLB1 (phospholipase B1)
- LIPF (lipase F, gastric type)
- PNLIPRP2 (pancreatic lipase related protein 2 (gene/pseudogene))
- CEL (carboxyl ester lipase)
- MOGAT3 (monoacylglycerol O-acyltransferase 3)
- DGAT2 (diacylglycerol O-acyltransferase 2)
- DGAT1 (diacylglycerol O-acyltransferase 1)
- CPT2 (carnitine palmitoyltransferase 2)
- LIPA (lipase A, lysosomal acid type)
- APOE (apolipoprotein E)
- CES1 (carboxylesterase 1)
- APOA5 (apolipoprotein A5)
- MOGAT1 (monoacylglycerol O-acyltransferase 1)
- PNLIPRP1 (pancreatic lipase related protein 1)

Gene list: TG(22:1(13Z)/16:0/22:4(7Z,10Z,13Z,16Z))
Link: http://www.hmdb.ca/metabolites/HMDB51450
